Organism: Schizosaccharomyces pombe
Source: PomBase single-locus phenotype annotations

Genes whose perturbation gives this phenotype (5):
- spo13 (protein Spo13): spo13- (unknown, Not assayed or wild type, microscopy) PMID:1417417
- spo14 (GDP/GTP exchange factor Spo14): spo14- (unknown, Not assayed or wild type, microscopy) PMID:1417417
- spo15 (mitotic and meiotic spindle pole body protein, gamma tubulin complex linker-related Spo15): spo15- (unknown, Not assayed or wild type, microscopy) PMID:1417417
- spo2 (protein Spo2): spo2- (unknown, Not assayed or wild type, microscopy) PMID:1417417
- spo20 (phosphatidylinositol/phosphatidylcholine transfer protein Spo20): spo20- (unknown, Not assayed or wild type, microscopy) PMID:1417417

Phenotype: abolished ascospore wall biogenesis
A cellular process phenotype in which ascospore wall biogenesis does not occur.
Identifier: FYPO:0000585
Synonyms: ascospore wall biogenesis abolished
Parent terms: is a abnormal ascospore wall biogenesis
